Naive CD4+ T cell, Peripheral blood
Homo sapiens, CellMarker 2.0

Cell Ontology: CL:0000895
Papers: Landscape of Infiltrating T Cells in Liver Cancer Revealed by Single-Cell Sequencing. Cell 2017 (PMID 28622514) | CD4 + CD25 + LAG3 + T Cells With a Feature of Th17 Cells Associated With Systemic Lupus Erythematosus Disease Activity. Frontiers in immunology 2019 (PMID 31354747) | Single-cell landscape of immunological responses in patients with COVID-19. Nature immunology 2020 (PMID 32788748) | Single Cell Transcriptomics Implicate Novel Monocyte and T Cell Immune Dysregulation in Sarcoidosis. Frontiers in immunology 2020 (PMID 33363531) | Multimodally profiling memory T cells from a tuberculosis cohort identifies cell state associations with demographics, environment and disease. Nature immunology 2021 (PMID 34031617) | Differential DNA Damage Response of Peripheral Blood Lymphocyte Populations. Frontiers in immunology 2021 (PMID 34594342) | Dissecting the Landscape of Activated CMV-Stimulated CD4+ T Cells in Humans by Linking Single-Cell RNA-Seq With T-Cell Receptor Sequencing. Frontiers in immunology 2021 (PMID 34950144) | Integrating single-cell sequencing data with GWAS summary statistics reveals CD16+monocytes and memory CD8+T cells involved in severe COVID-19. Genome medicine 2022 (PMID 35172892)
Tissue: Peripheral blood
Condition: normal

Marker genes (43):
- LEF1 (lymphoid enhancer binding factor 1): experiment (PMID 35172892)
- IL7R (interleukin 7 receptor): single-cell sequencing (PMID 28622514)
- PRKCA (protein kinase C alpha): single-cell sequencing (PMID 28622514)
- SERINC5 (serine incorporator 5): single-cell sequencing (PMID 28622514)
- SVIL (supervillin): single-cell sequencing (PMID 28622514)
- CD4 (CD4 molecule): experiment (PMID 31354747, 34594342, 34950144, 35172892)
- SATB1 (SATB homeobox 1): single-cell sequencing (PMID 28622514)
- EEF1B2 (eukaryotic translation elongation factor 1 beta 2): single-cell sequencing (PMID 28622514)
- LRRN3 (leucine rich repeat neuronal 3): single-cell sequencing (PMID 28622514)
- GPR183 (G protein-coupled receptor 183): single-cell sequencing (PMID 28622514)
- TMEM204 (transmembrane protein 204): single-cell sequencing (PMID 28622514)
- ABLIM1 (actin binding LIM protein 1): single-cell sequencing (PMID 28622514)
- GIMAP8 (GTPase, IMAP family member 8): single-cell sequencing (PMID 28622514)
- CCR7 (C-C motif chemokine receptor 7): reported as CD197; experiment (PMID 31354747, 32788748, 33363531, 34594342, 34950144, 35172892); single-cell sequencing (PMID 28622514)
- CD3E (CD3 epsilon subunit of T-cell receptor complex): experiment (PMID 34950144, 35172892)
- TSHZ2 (teashirt zinc finger homeobox 2): single-cell sequencing (PMID 28622514)
- SNHG32 (small nucleolar RNA host gene 32): reported as C6orf48; single-cell sequencing (PMID 28622514)
- TRABD2A (TraB domain containing 2A): single-cell sequencing (PMID 28622514)
- SELL (selectin L): reported as CD62L; experiment (PMID 32788748, 33363531, 34031617, 34950144)
- CD55 (CD55 molecule (Cromer blood group)): single-cell sequencing (PMID 28622514)
- CD27 (CD27 molecule): experiment (PMID 34950144)
- LDLRAP1 (low density lipoprotein receptor adaptor protein 1): single-cell sequencing (PMID 28622514)
- FAM117B (family with sequence similarity 117 member B): single-cell sequencing (PMID 28622514)
- ACTN1 (actinin alpha 1): single-cell sequencing (PMID 28622514)
- TCF7 (transcription factor 7): experiment (PMID 34950144, 35172892); single-cell sequencing (PMID 28622514)
- MAL (mal, T cell differentiation protein (MAL blood group)): single-cell sequencing (PMID 28622514)
- TXK (TXK tyrosine kinase): single-cell sequencing (PMID 28622514)
- NELL2 (neural EGFL like 2): single-cell sequencing (PMID 28622514)
- TESPA1 (thymocyte expressed, positive selection associated 1): single-cell sequencing (PMID 28622514)
- GIMAP5 (GTPase, IMAP family member 5): single-cell sequencing (PMID 28622514)
- MYC (MYC proto-oncogene, bHLH transcription factor): single-cell sequencing (PMID 28622514)
- CD45RA: experiment (PMID 31354747, 34594342)
- SLC40A1 (solute carrier family 40 member 1): single-cell sequencing (PMID 28622514)
- SNHG29 (small nucleolar RNA host gene 29): reported as LRRC75A-AS1; single-cell sequencing (PMID 28622514)
- EIF3L (eukaryotic translation initiation factor 3 subunit L): single-cell sequencing (PMID 28622514)
- C1orf162 (chromosome 1 open reading frame 162): single-cell sequencing (PMID 28622514)
- CD3: experiment (PMID 34594342)
- RSL1D1 (ribosomal L1 domain containing 1): single-cell sequencing (PMID 28622514)
- NOSIP (nitric oxide synthase interacting protein): single-cell sequencing (PMID 28622514)
- CD3D (CD3 delta subunit of T-cell receptor complex): experiment (PMID 33363531, 35172892)
- FHIT (fragile histidine triad diadenosine triphosphatase): single-cell sequencing (PMID 28622514)
- RPS5 (ribosomal protein S5): single-cell sequencing (PMID 28622514)
- CD28 (CD28 molecule): experiment (PMID 34950144)
